Organism: Caenorhabditis elegans
Source: WormBase anatomy annotations

Genes expressed here (19):
- cam-1 (Tyrosine-protein kinase receptor cam-1): WBPaper00003653
- cdh-3 (Cadherin-3): WBPaper00002636
- ceh-16 (Homeobox protein engrailed-like ceh-16): WBPaper00040986; WBPaper00024903
- ceh-20 (Homeobox protein ceh-20): WBPaper00025016
- cki-1 (Cyclin-dependent kinase inhibitor 1): WBPaper00003201
- cye-1 (G1/S-specific cyclin-E): WBPaper00005708
- daf-3 (Smad protein daf-3): WBPaper00002915
- dpy-19 (C-mannosyltransferase dpy-19): WBPaper00004437
- egl-18 (Putative transcription factor egl-18): WBPaper00042342
- hbl-1 (C2H2-type domain-containing protein;Hunchback-like protein): WBPaper00003392
- lin-14 (Protein lin-14): WBPaper00001137; WBPaper00001468
- lin-22 (Helix-loop-helix protein lin-22): WBPaper00053295
- mab-5 (Homeobox protein mab-5): uncertain, WBPaper00001639
- nhr-168 (Nuclear Hormone Receptor family): WBPaper00005281
- nhr-25 (Nuclear hormone receptor family member nhr-25): WBPaper00004124
- peb-1 (FLYWCH-type zinc finger-containing protein peb-1): WBPaper00024643
- plx-1 (Sema domain-containing protein): WBPaper00005257
- rnt-1 (Runt-related transcription factor rnt-1): WBPaper00026868
- scc-1 (Sister chromatid cohesion protein 1): WBPaper00005937

Genes expressed here: WBPaper00040986 (6):
cdc-5L die-1 dsl-1 lin-26 nhr-23 rbm-26

Structure: V2R
Seam hypodermal cell, postembryonic blast cell
Identifier: WBbt:0004900
Parent terms: is a seam cell; is a V cell
